Organism: Homo sapiens
Source: Enrichr library DGIdb Drug Targets 2024
Set type: protein targets of a drug or compound
Resource: https://dgidb.org/

Genes (23):
- ARID1A (AT-rich interaction domain 1A)
- BRAF (B-Raf proto-oncogene, serine/threonine kinase)
- CDK7 (cyclin dependent kinase 7)
- CLK4 (CDC like kinase 4)
- ERBB2 (erb-b2 receptor tyrosine kinase 2)
- FGFR1 (fibroblast growth factor receptor 1)
- FGFR3 (fibroblast growth factor receptor 3)
- JAK2 (Janus kinase 2)
- KRAS (KRas proto-oncogene, GTPase)
- LRRK2 (leucine rich repeat kinase 2)
- PIK3CA (phosphatidylinositol-4,5-bisphosphate 3-kinase catalytic subunit alpha)
- PIK3CB (phosphatidylinositol-4,5-bisphosphate 3-kinase catalytic subunit beta)
- PIK3CD (phosphatidylinositol-4,5-bisphosphate 3-kinase catalytic subunit delta)
- PIK3CG (phosphatidylinositol-4,5-bisphosphate 3-kinase catalytic subunit gamma)
- PIK3R1 (phosphoinositide-3-kinase regulatory subunit 1)
- PIK3R2 (phosphoinositide-3-kinase regulatory subunit 2)
- PIK3R3 (phosphoinositide-3-kinase regulatory subunit 3)
- PIK3R5 (phosphoinositide-3-kinase regulatory subunit 5)
- PTEN (phosphatase and tensin homolog)
- RB1 (RB transcriptional corepressor 1)
- RIT1 (Ras like without CAAX 1)
- STK11 (serine/threonine kinase 11)
- YES1 (YES proto-oncogene 1, Src family tyrosine kinase)

Set: PICTILISIB
